Cell type: Dendritic cells, Multiple tissues
Species: Homo sapiens
Database: singleCellBase
Subtypes: Monocyte-derived dendritic cells (modcs); CDC1; CDC2; PDC
Papers: Aryl Hydrocarbon Receptor Controls Monocyte Differentiation into Dendritic Cells versus Macrophages | Landscape and Dynamics of Single Immune Cells in Hepatocellular Carcinoma | Single-cell RNA sequencing reveals the heterogeneity of liver-resident immune cells in Human
Tissue: Multiple tissues

Markers, PMID 28930664 (1):
CD226

Markers, PMID 31675496 (1):
- LAMP3 (lysosome associated membrane protein 3)

Markers, PMID 32351704 (3):
PTTG1 H4C3 CLEC9A

Markers, PMID 32351704 (5):
FCER1A, PPA1, CD1C, HLA-DQB1, HLA-DQA1

Markers, PMID 32351704 (9):
- BCL11A (BCL11 transcription factor A)
- C12orf75 (chromosome 12 open reading frame 75)
- CCDC50 (coiled-coil domain containing 50)
- IRF7 (interferon regulatory factor 7)
- IRF8 (interferon regulatory factor 8)
- ITM2C (integral membrane protein 2C)
- LILRA4 (leukocyte immunoglobulin like receptor A4)
- SPIB (Spi-B transcription factor)
- TCF4 (transcription factor 4)
